Organism: Homo sapiens
Source: DSigDB
Evidence: approved drug, PubChem bioassay activity

Targets (17):
- PDE6H (phosphodiesterase 6H): IC50 0.001 uM; IC50 0.011 uM
- PDE1C (phosphodiesterase 1C): IC50 0.23 uM
- PDE3B (phosphodiesterase 3B): IC50 2.1 uM
- PDE4A (phosphodiesterase 4A): IC50 4.5 uM
- PDE4C (phosphodiesterase 4C): IC50 4.5 uM
- PDE4D (phosphodiesterase 4D): IC50 4.5 uM
- PDE1A (phosphodiesterase 1A): IC50 0.23 uM
- PDE6D (phosphodiesterase 6D): IC50 0.001 uM; IC50 0.011 uM
- PDE6A (phosphodiesterase 6A): IC50 0.001 uM; IC50 0.011 uM
- PDE2A (phosphodiesterase 2A): IC50 3.1 uM
- PDE6G (phosphodiesterase 6G): IC50 0.001 uM; IC50 0.011 uM
- PDE1B (phosphodiesterase 1B): IC50 0.23 uM
- PDE4B (phosphodiesterase 4B): IC50 4.5 uM
- PDE3A (phosphodiesterase 3A): IC50 2.1 uM
- PDE6C (phosphodiesterase 6C): IC50 0.001 uM; IC50 0.011 uM
- PDE5A (phosphodiesterase 5A): IC50 0.0002 uM; IC50 0.0007 uM; IC50 0.001 uM; Ki 0.001 uM
- PDE6B (phosphodiesterase 6B): IC50 0.001 uM; IC50 0.011 uM

Compound: Vardenafil
